Organism: Candida parapsilosis CDC317
Source: Gene Ontology annotations
Aspect: molecular function
Evidence codes: IEA electronic annotation

Genes annotated directly: enables, IEA (4):
CPAR2_302100, CPAR2_402530, MSS4, SLA2

Further genes annotated to more specific terms (5):
- CPAR2_110020 (uncharacterized protein)
- CPAR2_214020 (epsin)
- CPAR2_704020 (Arf family guanine nucleotide exchange factor)
- PTH1 (putative phosphatidate cytidylyltransferase)
- VPS36 (ESCRT-II subunit protein)

GO term: phospholipid binding
Binding to a phospholipid, a class of lipids containing phosphoric acid as a mono- or diester.
Identifier: GO:0005543
Parent terms: is a lipid binding
Child terms with annotated genes: phosphatidylserine binding (1); 1-phosphatidylinositol binding (1); phosphatidic acid binding (1); phosphatidylglycerol binding (1); phosphatidylinositol phosphate binding (4)
